Organism: Drosophila melanogaster
Source: Gene Ontology annotations
Aspect: molecular function
Evidence codes: IDA direct assay

Genes annotated directly (1):
- nej (nejire): enables, IDA PMID:19700617; IDA (has input FB:FBgn0001199) PMID:22493065

GO term: histone H3K27 acetyltransferase activity
Catalysis of the reaction: acetyl-CoA + histone H3 L-lysine (position 27) = CoA + histone H3 N6-acetyl-L-lysine (position 27).
Identifier: GO:0044017
Synonyms: histone acetylase activity (H3-K27 specific); histone acetyltransferase activity (H3-K27 specific); histone H3-K27 acetyltransferase activity; histone lysine N-acetyltransferase activity (H3-K27 specific)
Parent terms: is a histone H3 acetyltransferase activity
